Organism: Homo sapiens
Source: ChEA3 tissue library, innate immunity
Content: genes co-expressed with the factor in samples of this tissue

Co-expressed genes (300):
MAP3K14, TBC1D13, ZDHHC18, LY75, GPR157, CCL22, PPP1R16B, LAMP3, CNOT10, STK4, REPIN1, NET1, FSCN1, TOMM34, ZER1, TBC1D4, BIRC3, MMP25, ANO9, YPEL5, RASSF2, SPRED2, SINHCAF, NUB1, TTYH2,
RP3-339A18.3, SCN11A, KIF2A, NAA25, DPP9, MST1R, L3MBTL4, FNBP1, MOB3A, TIFAB, AGFG2, KCNN1, ID2, ANXA6, ANKRD33B, ETV3, WIPF1, CD207, SEMA7A, GUCA2B, FOXO1, PRPF38AP2, CD86, CYTIP, EHHADH,
CGN, LYPD3, ZBED10P, LORICRIN, IKZF1, IL17REL, H6PD, GOLGA8K, CCL17, CSF2RA, AP000351.13, KIAA1671, ZC3H7B, SPINT2, C3orf18, AUH, KB-1125A3.13, RP11-757O6.6, HSH2D, PPP1R14A, CCR12P, STAT6, NUDT19P3, PRRG4, NR4A3,
LCP1, CDK2, CYP4Z1, SINHCAFP1, RHOF, MAP3K13, EDEM1, LAD1, ZBTB38, PITPNM1, MOCOS, SLC5A6, ZNF620, GPR171, CASZ1, ADAM19, SPG11, PHLDB3, KB-1125A3.14, MYLIP, DOCK10, DAPP1, CD83, IZUMO4, TBC1D8,
WDR33, ARHGAP45, DENND1B, XPO6, SNX11, ARHGAP22, POGLUT1, HYAL3, SLCO5A1, HOMER2, LRRC61, NEU3, CSF2RB, GLS, SNX18P26, SYMPK, GRK3, TNFRSF11A, SWAP70, GP1BA, DSG2, TYK2, IGLVIVOR22-1, AL034550.1, MYO1G,
ACTN4, SF3A1, JADE2, CYTH1, CCDC88B, MINK1, RFTN1, SYNGR2, CMTM6, VANGL1, RAB5B, RAPGEF1, SUZ12, NDE1, MAP3K6, TIAM1, PKN3, EOLA1, GOLGA8H, ARHGEF17, RAB8B, P2RX3, IKBKB, RAB30, IKZF4,
CLIC2, PI4K2A, RP5-1028K7.3, CYYR1, NIBAN1, RHOT1P1, DEPP1, RP11-5P18.10, TGFA, ICOSLG, FMNL1, ENO3, IL13RA1, LINC03040, ETV6, GPR160, FOXJ2, GRSF1, ABCB10, PACS1, NIPAL1, IL12B, KDM2A, TRAFD1, ZBTB46,
HMSD, CHFR, ZNF516, LSR, HPRT1, TRABD2A, MYH9, NCOA3, PIK3CG, SSH1, TMCC3, VOPP1, CNPPD1, LY75-CD302, MTHFR, DCAF6, MYO1C, RP11-152F13.10, NCOR2, HOMEZ, CD1E, BCL2L11, EOLA2, TOR4A, CD1B,
MTHFD2, TNFRSF11B, BCL9L, PCNX3, DIPK1A, HMGN3, RAB11FIP1, WHAMM, AKNA, SEPSECS, LSP1, CST7, SLC9A7, KLF13, WWP2, TRAPPC10, GKN3P, SSH3, NFATC2IP, AHR, CTLA4, CISH, INSM2, TMEM131L, CYP4F35P,
LMBR1L, PRRT3, EHBP1L1, PALLD, TMEM131, MAGEA11, ORMDL3, TTF2, CBX6, ACTB, NONOP2, SH2B3, AVEN, ITPRIPL2, RHOV, JAK1, NFIL3, MOB1A, LPIN2, UBQLN4, BMAL2, SLC25A30, CRLF2, CPT1A, ATP11C,
OSTF1, FAM131C, ULK4P3, PCBP1, CERS6, UPF1, PLCB3, RPS4XP19, PLEC, PFN1, ST3GAL5, PLD2, CEP350, HPS5, C5orf67, MIA-RAB4B, WDFY4, MTMR4, CSNK1G2, ANKRD20A5P, REL, ANXA3, FOXD4L1, CD74, EPB41L2,
TMEM41A, DUSP4, RPAP3, DEPTOR, WNT5B, PHETA2, TAF5L, SLC37A1, FAM135B, TRPV1, CBR3, STAT5B, DCAF15, ADAM8, MAP3K1, KCNK13, WDR1, RAC1, PTBP3, OTULIN, ZDHHC13, SH3KBP1, TUBA1C, TPM3, TXN

Transcription factor: KDM2B (lysine demethylase 2B)
